Organism: Homo sapiens
Source: GenCC gene-disease validity submissions

Genes (1):
- GFAP (glial fibrillary acidic protein): supportive (autosomal dominant, Orphanet) PMID:20301351

Disease: Alexander disease type II
Identifier: MONDO:0018210
